cellular response to curcumin
Rattus norvegicus, Gene Ontology annotations

Any process that results in a change in state or activity of a cell (in terms of movement, secretion, enzyme production, gene expression, etc.) as a result of a curcumin stimulus.

Identifier: GO:1904644
Parent terms: is a cellular response to ether; is a cellular response to ketone; is a response to curcumin
Aspect: biological process
Evidence codes: IEP expression pattern

Genes annotated directly (4):
- Ep300 (EP300 lysine acetyltransferase): involved in, IEP PMID:18292809; IEP PMID:23632743
- Grin2b (glutamate ionotropic receptor NMDA type subunit 2B): involved in, IEP PMID:19540859
- Lrrk2 (leucine-rich repeat kinase 2): involved in, IEP PMID:19879924
- Sirt1 (sirtuin 1): involved in, IEP PMID:24755072
